# negative regulation of monocyte extravasation

Organism: Macaca mulatta
Source: Gene Ontology annotations
Aspect: biological process
Evidence codes: IEA electronic annotation

Any process that stops, prevents or reduces the frequency, rate or extent of monocyte extravasation.

Genes annotated directly (1):
- PLCB1 (phospholipase C beta 1): involved in, IEA

Identifier: GO:2000438
Parent terms: is a negative regulation of cellular extravasation; is a negative regulation of mononuclear cell migration; is a regulation of monocyte extravasation
Regulates: negatively regulates monocyte extravasation
